Organism: Homo sapiens
Source: KEA3, prePPI library
Content: binding partners predicted by PrePPI

Interacting proteins (311):
ABL1, ACVR1, AGAP1, AGAP3, AKT1, AKT2, APP, ARAF, ARF6, ARHGAP4, ARHGAP6, ARHGDIA, ARHGEF18, ARHGEF2, ARHGEF28, ARHGEF37, ARRB1, ARRB2, ASB10, AURKA, BCR, BMI1, BMPR1B, BMX, BRAF,
BRCA1, BRSK2, BTK, BUB1, CAMK1, CAMK1D, CAMK2A, CAMK2D, CAMK2G, CAMKK1, CAMKK2, CASK, CCNA2, CCNB1, CCND1, CCND3, CDC42, CDH1, CDK1, CDK10, CDK13, CDK15, CDK16, CDK17, CDK18,
CDK2, CDK4, CDK5, CDK6, CDK8, CDK9, CDKN1A, CDKN2A, CFL1, CHEK1, CHEK2, CHUK, CLK3, COPS6, CRK, CRKL, CSK, CSNK1A1, CSNK1D, CSNK1E, CSNK2A1, CSNK2A2, CSNK2A3, CTNNB1, CUL3,
DAPK1, DAPK2, DAPK3, DBNL, DGKZ, DLC1, DOK1, DYRK1B, EEF2, EEF2K, EGFR, EIF2AK2, EIF2AK3, ELAVL1, EP300, EPHB2, ERBB2, EZH2, FBXW7, FEM1A, FES, FGFR2, FGR, FYN, GAK,
GNA12, GNA13, GNAI2, GNB1, GPANK1, GRAP, GRAP2, GRB2, GRK1, GRK2, GRK5, GRK6, GSK3A, GSK3B, HCK, HIPK1, HIPK3, HRAS, HSP90AA1, HSP90AB1, HSPA4, HSPA8, HSPB1, IGHM, IKBKB,
ILK, IRAK1, ITGB2, ITGB3, ITK, JAK2, JAK3, KALRN, KSR1, LIMK1, LIMK2, LRRK1, LRRK2, LYN, MAP2K1, MAP2K2, MAP2K3, MAP2K7, MAP3K1, MAP3K10, MAP3K11, MAP3K3, MAP3K5, MAP3K7, MAP3K8,
MAP4K1, MAP4K2, MAP4K3, MAP4K4, MAP4K5, MAPK1, MAPK11, MAPK12, MAPK13, MAPK14, MAPK3, MAPK8, MAPK8IP1, MAPK8IP3, MAPK9, MAPKAPK2, MAPKAPK5, MARK2, MARK3, MARK4, MAST2, MAST3, MASTL, MATK, MEF2A,
MELK, MINK1, MKNK1, MKNK2, MSN, MYLK, NEDD4, NEDD4L, NEK3, NEK4, NFKBIB, NOTCH1, NOTCH2, NRAS, NRBP1, NTRK1, OBSCN, PAK1, PAK2, PAK3, PAK4, PBK, PDPK1, PHC2, PHKG1,
PHKG2, PIM3, PIN1, PKM, PKN1, PLK1, PPFIA3, PPFIA4, PPFIBP2, PPP1R16A, PPP1R27, PRKAA1, PRKAA2, PRKAB1, PRKACA, PRKACB, PRKAR2A, PRKCA, PRKCD, PRKCE, PRKCH, PRKCI, PRKCQ, PRKCZ, PRKD2,
PSKH1, PTK2, PTK2B, PTK7, PTPN11, PXK, RAB2A, RAC1, RAC2, RAF1, RASA1, RASGRP4, RASSF1, RB1, RBL1, RFXANK, RHOA, RHOB, RHOC, RHOD, RHOG, RHOT2, RHOU, RIN2, RIPK2,
RIPK3, RNF2, ROCK1, RPS6KA1, RPS6KA2, RPS6KA3, RPS6KA4, RPS6KA5, RPS6KB1, RPS6KB2, RPS6KC1, RYK, SCYL2, SH2B2, SH2D3C, SHC1, SHC2, SHC3, SMS, SOCS1, SPTAN1, SRC, SRPK1, SRPK2, STAT1,
STAT3, STK11, STK16, STK24, STK25, STK3, STK38, STK38L, STK4, STK40, SUMO3, SYK, TCF3, TEC, TGFBR1, TIAM1, TNFAIP1, TNK2, TP53, TRIB1, TRIB3, TRIM28, TRIO, TSC2, TUFM,
TYK2, ULK1, ULK2, ULK3, VARS1, VAV1, VAV2, VAV3, WASF2, YWHAB, YWHAQ

Kinase: MAPKAPK3 (MAPK activated protein kinase 3)
